Organism: Mus musculus
Source: CellMarker 2.0
Tissue: Dorsal root ganglia
Condition: normal

Marker genes (10):
- Calca (calcitonin/calcitonin-related polypeptide, alpha): experiment (PMID 32597980)
- Cbln2 (cerebellin 2 precursor protein): experiment (PMID 29483303)
- Eno2 (enolase 2, gamma neuronal): experiment (PMID 32597980)
- Hpse (heparanase): experiment (PMID 29483303)
- Mrgprd (MAS-related GPR, member D): experiment (PMID 29483303)
- Ntm (neurotrimin): experiment (PMID 29483303)
- Smr2 (submaxillary gland androgen regulated protein 2): experiment (PMID 29483303)
- Tafa1 (TAFA chemokine like family member 1): reported as Fam19a1; experiment (PMID 29483303)
- Trpa1 (transient receptor potential cation channel, subfamily A, member 1): experiment (PMID 29483303)
- Tubb3 (tubulin, beta 3 class III): experiment (PMID 32597980)

Cell type: Neuron, Dorsal root ganglia
Cell Ontology: CL:0000540
Papers: Single-cell RNAseq reveals seven classes of colonic sensory neuron. Gut 2019 (PMID 29483303) | Cisplatin-induced peripheral neuropathy is associated with neuronal senescence-like response. Neuro-oncology 2020 (PMID 32597980)
